Set: Sialadenitis
Species: Homo sapiens
Database: Enrichr library Jensen DISEASES
Set type: genes associated with a disease
Resource: http://diseases.jensenlab.org/

Genes (9):
- AQP5 (aquaporin 5)
- CD4 (CD4 molecule)
- CDSN (corneodesmosin)
- CNTROB (centrobin, centriole duplication and spindle assembly protein)
- HSPG2 (heparan sulfate proteoglycan 2)
- RAG1 (recombination activating 1)
- RO60 (Ro60, Y RNA binding protein)
- TNFSF13B (TNF superfamily member 13b)
- TRIM21 (tripartite motif containing 21)
